Organism: Homo sapiens
Source: miEAA, miRWalk GO mature

microRNAs (48):
- hsa-miR-21-5p
- hsa-miR-151a-5p
- hsa-miR-7-5p
- hsa-miR-124-3p
- hsa-miR-26b-5p
- hsa-miR-193b-3p
- hsa-miR-142-3p
- hsa-miR-192-5p
- hsa-miR-23b-3p
- hsa-miR-16-5p
- hsa-miR-92b-3p
- hsa-miR-186-5p
- hsa-miR-9-5p
- hsa-miR-346
- hsa-miR-378a-5p
- hsa-miR-423-3p
- hsa-miR-25-3p
- hsa-miR-221-3p
- hsa-miR-155-5p
- hsa-miR-34a-5p
- hsa-miR-93-5p
- hsa-miR-26a-5p
- hsa-miR-125a-5p
- hsa-let-7a-5p
- hsa-miR-138-5p
- hsa-miR-23a-3p
- hsa-miR-24-3p
- hsa-miR-331-3p
- hsa-miR-320a-3p
- hsa-miR-93-3p
- hsa-miR-149-5p
- hsa-miR-342-3p
- hsa-miR-615-3p
- hsa-miR-339-5p
- hsa-miR-98-5p
- hsa-miR-106b-5p
- hsa-miR-92a-3p
- hsa-miR-484
- hsa-let-7b-5p
- hsa-miR-501-5p
- hsa-miR-18a-3p
- hsa-miR-1-3p
- hsa-miR-324-5p
- hsa-miR-215-5p
- hsa-miR-196a-5p
- hsa-miR-361-3p
- hsa-miR-744-5p
- hsa-miR-29a-3p

microRNA set: GO0017111 nucleoside triphosphatase activity
